GO term: lysosome localization
Species: Canis lupus familiaris
Database: Gene Ontology annotations
Description: Any process in which a lysosome is transported to, and/or maintained in, a specific location.
Identifier: GO:0032418
Synonyms: lysosome localisation
Parent terms: is a vacuolar localization
Child terms with annotated genes: mast cell degranulation (10)
Aspect: biological process
Evidence codes: IBA biological aspect of ancestor; IEA electronic annotation

Genes annotated directly: involved in, IEA (19):
- A0A8I3S6M4
- ARL8B (ADP ribosylation factor like GTPase 8B)
- BLOC1S1 (biogenesis of lysosomal organelles complex 1 subunit 1)
- BORCS5 (BLOC-1 related complex subunit 5)
- DEF8 (differentially expressed in FDCP 8 homolog)
- FLCN (folliculin)
- HDAC6 (histone deacetylase 6)
- KIF5B (kinesin family member 5B)
- KXD1 (KxDL motif containing 1)
- MAP6 (microtubule associated protein 6)
- MYH9 (myosin heavy chain 9)
- NDEL1 (nudE neurodevelopment protein 1 like 1)
- PIP4P1 (phosphatidylinositol-4,5-bisphosphate 4-phosphatase 1)
- PLEKHM1 (pleckstrin homology and RUN domain containing M1)
- RAB3A (RAB3A, member RAS oncogene family)
- SNAPIN (SNAP associated protein)
- SYTL4 (synaptotagmin like 4)
- TFEB (transcription factor EB)
- VPS33A (VPS33A core subunit of CORVET and HOPS complexes)

Genes annotated directly: involved in, IBA; IEA (5):
- TMEM106B (transmembrane protein 106B)
- HPS6 (HPS6 biogenesis of lysosomal organelles complex 2 subunit 3)
- BORCS6 (BLOC-1 related complex subunit 6)
- BLOC1S2 (biogenesis of lysosomal organelles complex 1 subunit 2)
- PLEKHM2 (pleckstrin homology and RUN domain containing M2)

Further genes annotated to more specific terms (10):
SCN11A, GPR15LG, GNAI1, KIT, RAB44, SNAP23, NR4A3, SLC18A2, GRP, GNAQ
